# mmu-miR-7225-3p

Organism: Mus musculus
Source: DIANA-TarBase v9

Targets supported by HITS-CLIP (4):
Mdfic Prkaa1 Tigar Zap70
